Organism: Saccharomyces cerevisiae S288C
Source: Gene Ontology annotations
Aspect: biological process
Evidence codes: IBA biological aspect of ancestor; IDA direct assay; IMP mutant phenotype

Genes annotated directly (4):
- AKR1 (palmitoyltransferase AKR1): involved in, IMP PMID:10866691
- RVS161 (amphiphysin-like protein RVS161): involved in, IDA PMID:20610658
- RVS167 (amphiphysin): involved in, IDA PMID:20610658
- SPS18 (Sps18p): involved in, IBA

Complexes and other annotated entities (2):
- RVS161 (amphiphysin-like protein RVS161): involved in, IDA PMID:20610658
- TORC2 complex: involved in, IMP PMID:31123183

Further genes annotated to more specific terms (27):
- ALY1 (Aly1p)
- HAL5 (protein kinase HAL5)
- ROM2 (Rho family guanine nucleotide exchange factor ROM2)
- RHO1 (Rho family GTPase RHO1)
- YCK2 (serine/threonine protein kinase YCK2)
- BUL1 (ubiquitin-ubiquitin ligase BUL1)
- ARK1 (serine/threonine protein kinase ARK1)
- FPK1 (serine/threonine protein kinase FPK1)
- SLG1 (Slg1p)
- AKL1 (serine/threonine protein kinase AKL1)
- GLC7 (type 1 serine/threonine-protein phosphatase catalytic subunit GLC7)
- TOR2 (phosphatidylinositol kinase-related protein kinase TOR2)
- FKS1 (1,3-beta-D-glucan synthase)
- PRK1 (serine/threonine protein kinase PRK1)
- RSP5 (NEDD4 family E3 ubiquitin-protein ligase)
- SCD5 (Scd5p)
- BUL2 (ubiquitin-ubiquitin ligase BUL2)
- YCK1 (serine/threonine protein kinase YCK1)
- NPR1 (serine/threonine protein kinase NPR1)
- ALY2 (Aly2p)
- ROG3 (Rog3p)
- LDB19 (Ldb19p)
- CLC1 (clathrin light chain CLC1)
- SAT4 (serine/threonine protein kinase SAT4)
- SYP1 (Syp1p)
- ROD1 (Rod1p)
- HRR25 (serine/threonine protein kinase HRR25)

GO term: regulation of endocytosis
Any process that modulates the frequency, rate or extent of endocytosis.
Identifier: GO:0030100
Parent terms: is a regulation of transport; is a regulation of cellular component organization
Regulates: regulates endocytosis
Child terms with annotated genes: negative regulation of endocytosis (3); positive regulation of endocytosis (23); regulation of receptor-mediated endocytosis (11); regulation of ubiquitin-dependent endocytosis (7)
